Organism: Xenopus laevis
Source: Alliance of Genome Resources disease annotations
Evidence codes: IEA electronic annotation

Associated genes (2):
- gne.L (glucosamine (UDP-N-acetyl)-2-epimerase/N-acetylmannosamine kinase L homeolog): implicated via orthology, IEA based on GNE (Hsa)
- gne.S (glucosamine (UDP-N-acetyl)-2-epimerase/N-acetylmannosamine kinase S homeolog): implicated via orthology, IEA based on GNE (Hsa)

Disease: GNE myopathy
A myopathy that is characterized by progressive skeletal muscle atrophy, distal muscle weakness and bilateral foot drop caused by weakness of the anterior tibialis muscles with onset in early adulthood, and that has material basis in mutations in the GNE gene which encodes the rate-limiting enzyme of sialic acid biosynthesis.
Identifier: DOID:0080718
Synonyms: distal myopathy, Nonaka type; DMRV; IBM2; inclusion body myopathy 2; inclusion body myopathy 2, autosomal recessive; inclusion body myopathy, autosomal recessive
Parent terms: is a autosomal recessive disease; is a distal myopathy; is a inclusion body myositis
